# endonuclease activity

Organism: Dictyostelium discoideum
Source: Gene Ontology annotations
Aspect: molecular function
Evidence codes: IBA biological aspect of ancestor; IEA electronic annotation; ISS sequence or structural similarity; TAS traceable author statement

Catalysis of the cleavage of ester linkages within nucleic acids by creating internal breaks.

Genes annotated directly (4):
- mre11 (3'-5' exonuclease): enables, IEA; ISS
- DDB_G0268232 (small MutS related family protein): enables, IBA
- DDB_G0293614 (hypothetical protein): enables, IBA; IEA
- ercc4 (DNA excision repair protein 4): enables, TAS PMID:27872153

Genes annotated directly: enables, IEA (33):
- ai2b
- aI3
- ai4
- apeA (hypothetical protein)
- DDB_G0267306 (hypothetical protein)
- DDB_G0267356 (hypothetical protein)
- DDB_G0267362 (hypothetical protein)
- DDB_G0268958 (hypothetical protein)
- DDB_G0269044 (hypothetical protein)
- DDB_G0270824 (hypothetical protein)
- DDB_G0270954 (hypothetical protein)
- DDB_G0271422 (hypothetical protein)
- DDB_G0272176 (las1-like protein)
- DDB_G0273165 (endonuclease V)
- DDB_G0273907 (endonuclease V)
- DDB_G0274645 (hypothetical protein)
- DDB_G0275469 (hypothetical protein)
- DDB_G0276645 (hypothetical protein)
- DDB_G0280521 (hypothetical protein)
- DDB_G0281535 (hypothetical protein)
- DDB_G0282083 (hypothetical protein)
- DDB_G0282355 (hypothetical protein)
- DDB_G0283133 (hypothetical protein)
- DDB_G0284829 (hypothetical protein)
- DDB_G0286503 (hypothetical protein)
- DDB_G0290955 (hypothetical protein)
- DDB_G0292272 (hypothetical protein)
- DDB_G0292352 (hypothetical protein)
- DDB_G0292954 (hypothetical protein)
- DDB_G0294220 (hypothetical protein)
- DDB_G0294236 (hypothetical protein)
- DDB_G0294290 (xeroderma pigmentosum group G family protein)
- DDB_G0295789 (hypothetical protein)

Further genes annotated to more specific terms (88):
agnA, agnB, agnC, agnD, agnE, ai2a, apnA, apnB, cpsf3, DDB_G0267596, DDB_G0267616, DDB_G0269426, DDB_G0270070, DDB_G0270642, DDB_G0270644, DDB_G0270850, DDB_G0270958, DDB_G0273343, DDB_G0273777, DDB_G0274777, DDB_G0274901, DDB_G0274965, DDB_G0276531, DDB_G0276633, DDB_G0276713,
DDB_G0277337, DDB_G0277705, DDB_G0279821, DDB_G0280259, DDB_G0281151, DDB_G0281695, DDB_G0282855, DDB_G0284015, DDB_G0284139, DDB_G0284175, DDB_G0284227, DDB_G0284387, DDB_G0284507, DDB_G0284837, DDB_G0287135, DDB_G0287551, DDB_G0288027, DDB_G0289215, DDB_G0289221, DDB_G0289407, DDB_G0290623, DDB_G0290837, DDB_G0291033, DDB_G0291496, DDB_G0293866,
DDB_G0295749, DDB_G0295845, ddiA, DG1080, dnase2, drnA-1, drnA-2, drnB, drpp20, drpp30, drpp40, ercc1, exo1, ints11, ireA, irlA, irlB-1, irlB-2, irlC, irlD, irlE, irlF-1, irlF-2, mlh1, mtmr15,
mus81, ogg1, pms1, polB, pop1, pop4, pop5, rad50, rcl1, recA, repG, rnaseh2a, snd1

Identifier: GO:0004519
Parent terms: is a nuclease activity
Child terms with annotated genes: DNA endonuclease activity (43); RNA endonuclease activity (55)
